# Medullary Sponge Kidney

Organism: Homo sapiens
Source: Harmonizome dataset DisGeNET Gene-Disease Associations
Set type: disease
Association: gene-disease associations curated from genetic association studies
Measurement: genetic association by data aggregation from genome-wide association and other genetic association studies

Genes (9):
INSR, PAX2, LAMA2, TMEM218, FCN1, ATP6V1B1, PKHD1, RET, GDNF

Link: https://www.disgenet.org/browser/0/1/0/C0022681
